Organism: Nakaseomyces glabratus CBS 138
Source: Gene Ontology annotations
Aspect: molecular function
Evidence codes: IEA electronic annotation

Genes annotated directly: enables, IEA (6):
CAGL0J03652g, CAGL0H05049g, CAGL0G03091g, CAGL0L12606g, CAGL0A02090g, CAGL0G03311g

Further genes annotated to more specific terms (1):
CAGL0G05610g

GO term: aminoacyl-tRNA deacylase activity
The hydrolysis of an incorrectly aminoacylated tRNA.
Identifier: GO:0002161
Synonyms: aminoacyl-tRNA editing activity
Parent terms: is a carboxylic ester hydrolase activity; is a catalytic activity, acting on a tRNA; is a deacylase activity
Child terms with annotated genes: D-aminoacyl-tRNA deacylase activity (1)
